# TEAD3 (TEA domain transcription factor 3)

Organism: Homo sapiens
Source: ChEA3 tissue library, cervix
Content: genes co-expressed with the factor in samples of this tissue

Co-expressed genes (300):
CDKN1A, SACK1E, SMARCD2, PHF1, PLEKHG6, MIDN, RNF225, BCAR1, SOCS3, CORO1B, TMEM79, MAP3K11, ARHGEF1, BICDL2, IRF1, SEPTIN9, SIPA1, JUNB, RELB, C11orf68, H4C14, IGSF9, H3C15, H3C14, ZSWIM4,
ZNF687, NNAT, WDR74, H2BC18, PDLIM7, H4C11, H2BC9, UNC13D, DUSP7, H2BC5, MYRF, DNAJB2, CIMIP2A, B3GALT4, FBRS, AC083822.2, COX6CP7, RNPEPL1, TMEM127, HCFC1R1, BRD2, AC012314.19, RP11-152F13.13, ABHD14A-ACY1, PRRC2A,
PI4KB, LRCH4, H2BC21, H4C8, H2AC20, ERCC1, ARHGAP23, LSMEM2, SBNO2, H2BC17, TMEM150A, RP3-522J7.5, UBE2J2, SPHK2, ANKRD53, RP1-34B20.21, AKT1, TSSC4, CRAT, XIRP1, RHBDF1, ARRDC1, WDR38, ARHGAP4, ARHGAP1,
ZNF319, ERBB2, PLEKHG5, CDK9, ZFPM1, PLXNB3, ING1, SNX32, DTX2, EHD1, ZNF646, SERTAD1, PTGDR2, JUND, TMEM129, CIMAP1A, BAIAP2, H2BC4, ZBTB7B, SDCBP2, ZYX, CHMP1A, GRWD1, CTB-180A7.8, ST6GALNAC2,
GAK, NUP210L, CORO7, ABHD17A, CYP2T1P, SCAMP4, CASZ1, RP11-408I18.9, ZAN, MGAT1, PPP1R18, BBC3, MEPCE, DAPK3, NAGS, ARMC7, STK11, H2BC8, RP11-792A8.3, BCL9L, DYNLT4, XAB2, PRKD2, SSR4P1, MYEOV,
SPATA2, H3C2, ASTL, ZNF354B, TEX22, SLC20A2, HDAC7, ZC3H12A, IER2, TOR4A, SIT1, TRIM8, MAML1, RIC8A, SYMPK, ACP4, CNOT12, KCNJ18, CDC42EP4, H2AX, UPK2, IL34, THOC6, H2BC12, H2AC19,
PPEF2, SKI, STRN4, ZNF513, RTEL1-TNFRSF6B, C9orf50, PEX16, DOC2GP, NRSN1, SLC39A13, BRD1, TRMT61A, MED26, TOB2, PRMT2IP, IER5L, PML, TRAPPC14, CPNE5, CPA1, RGL2, IL17C, CCDC9, RBM14, H3C7,
TMC6, PADI1, HCFC1, ARFRP1, TRIM11, H4C2, TIFAB, TMEM184A, SNRPGP5, TSC2, CIC, H3C1, MIB2, AMN, SLC66A2, EGLN2, EPHB3, FOSL2, CD6, PANK4, PEX6, ACY1, RP11-598D12.4, TENT5B, MAP3K6,
SLC39A2, H2AC17, AMOTL2, GIPC1, GRK6, SLC25A47, PABPN1L, H4C5, PIP5K1C, OVOL3, UBA7, TULP1, EPS8L2, LRWD1, SEBOX, HELZ2, CTU2, TGFB1, DGKZ, RP11-5P18.1, RBM15B, NGB, PSD, H4C15, ITPK1,
CYREN, FHIP2B, NFKB2, ZC3H3, LRP10, HES1, CCDC85C, ARHGEF2, RP13-122B23.9, MXD3, LSR, TRPM5, SPSB2, PACS2, SPEF1, SHC1, MFRP, HR, RP11-793H13.10, TNRC18, ZBTB48, FZR1, H2AC13, XAGE1A, HS1BP3,
PYGO2, CTBP1, RAB11FIP5, SAMD4B, H2AC18, KDM4B, H2AC8, PPP1R13L, AGPAT3, PLAGL2, TOLLIP, VANGL2, SIPA1L3, RP11-831F12.4, SLC37A1, H2AC7, H3C4, SMIM29, H2AC21, CSRNP1, TGIF1, TNK2, PLEKHF1, H2BC20P, GPSM3,
PNPLA2, B3GALT6, C1QC, MARK4, GARIN5B, CD82, MYO7B, MED16, TMEM238, ZFAND3, ZNF668, ARID1A, SIGLEC1, TLX2, RP11-539E17.3, KDM6B, TCF3P1, TMEM229B, MGRN1, H1-5, TRAJ29, RP11-203M5.6, PNKP, AC242988.1, NDST1
